# purine ribonucleotide binding

Organism: Homo sapiens
Source: Harmonizome dataset GO Molecular Function Annotations 2015
Set type: molecular function

Interacting selectively and non-covalently with a purine ribonucleotide, any compound consisting of a purine ribonucleoside that is esterified with (ortho)phosphate or an oligophosphate at any hydroxyl group on the ribose moiety. (Gene Ontology, GO_0032555)

Genes (1784):
MSH4, FARSA, MAGI3, PIP5K1B, MLH1, TK2, STK16, DHX16, CAMK4, PDE6C, MAP2K1, FGFR4, THG1L, MAP3K3, DDX43, ITPKC, PLK1, GUCY1A1, PDE6H, RAB11B, KIAA0232, ACSBG2, SETX, RAB9B, ADCY5,
PARS2, MYO1E, KIF24, CLCN4, PGK1, PRKAR1A, CDK2, KCNJ10, NLRP3, ROCK2, GBP7, SEPTIN6, AASDH, ACVRL1, PRKDC, PDPK1, MSH2, INSRR, MAPK14, SPO11, NMRK2, ATP4A, RAB6C, ATAD3A, PIK3R4,
UBE2H, NAT10, PDE5A, RAB29, RUNX2, KIF16B, ATP2C2, PDE1A, UBE2D1, TUBB2B, PDK4, DHX30, IDE, GRK5, RHOQ, DGKQ, DDX21, ACSBG1, ATP9B, ERCC6L2, PFKFB1, DAPK2, ERN2, CSNK1A1L, ARL5C,
MDN1, SLFN5, RAC1, MAP3K8, XYLB, GNAI1, KIF27, RAP2B, LYN, NADK2, GTPBP6, DDX42, HSP90B1, ABCD3, UBE2D2, SMARCAL1, DAPK1, MAK, SNRK, TOR1B, WRN, PRKX, TNIK, TYRO3, ZNG1A,
KIF13B, RANBP17, DPH6, ABCA12, NLRP12, LRRK2, UBE2T, RAB41, EGFR, HK1, CSNK1G2, MTREX, PFKFB2, DNAH9, MYO16, MAP4K4, RASL11B, TDRD9, PRKACG, GUCY1A2, GIMAP6, P2RX5, RRAS2, KIT, RUNX1,
HSPA6, GNA11, PSTK, RAB14, GBP3, MYH7B, GTPBP4, ABCA5, ABCB4, PHKG2, SRP54, RAD17, GNL1, EPHB3, ABCA3, NARS2, RAD51B, RAB1A, GPHN, TARS1, DNM1, LRRK1, TMEM250, FER, BRSK1,
CHD7, GTF2F2, RHOG, N4BP2, NEK5, ARFIP2, RTEL1, GNA15, CDK1, SRPK3, DDX3Y, COQ8A, DNAH1, NPR1, FPGS, EPHA10, DDX18, RPS6KA5, RAB10, P2RX3, MAP2K5, AARS2, ERN1, MKI67, RAB7A,
DDX60, CASK, RAB3D, CDC42, TDRD12, DDX27, HRAS, PIP5K1A, TUBG1, UBE2Q1, ACSL3, DARS1, RAD50, SEPTIN14, PRKD2, NAXD, IP6K3, ACTG1, MARS2, ADCY6, GNE, GPN1, EPHA8, TGFBR1, NLRP5,
SLFN14, ETNK1, PRKAR2A, ATP7B, ABCC1, CDK13, ARAF, NME8, NEK9, MET, NLRP8, PRPS2, SEPHS2, RAB40AL, HELQ, MCCC2, MAPKAPK5, ACSM6, HSPA12A, MYO7A, ABCB1, PFKFB4, DHX8, RAPGEF2, ATP6AP1,
HNRNPU, IARS1, PAPOLA, ABCA7, HIPK3, CCT5, TUBA1A, ARL13B, CDK3, MAP3K6, DHX40, RAD54B, NTPCR, RRAGC, UBA3, VPS4B, UBE2G1, UBE2J1, RIOK2, MSH5, DDX49, AFG3L2, DICER1, PIKFYVE, PSKH2,
PAPOLB, UBE2O, CLK1, WNK1, PRKCI, ATP11A, ORC4, PDIK1L, RAB8A, ABCA1, PRKCQ, CSNK1D, RET, RPS6KA4, NME9, RIPK1, ENTPD2, CHD3, PIK3CD, RAB11A, RASL10B, MAP3K9, MAPK8, CAMK2D, DDX52,
RAB8B, BRSK2, CDK15, ATP10D, MAP3K7, ABL2, MYO1B, DIRAS2, RND1, NLRP13, FLT4, ABCB7, ARF5, DNAH14, UBA5, GNL3L, PAK2, ABCB11, PIM3, DDX56, ATP5F1B, RHOB, TESK1, DNA2, MAP3K13,
RAB42, GBP6, DGKB, EIF4A3, BMPR2, RFC4, SAR1B, PDK3, DYRK4, NVL, PNKP, CDK7, DYRK3, VRK2, GRK2, RPS6KB1, DNM2, TEK, SEPTIN1, NLRP7, ABCA8, RPS6KC1, MYLK2, TP53RK, IRAK1,
TOR2A, RAD51C, TOP2B, VRK1, GRK4, ACTA2, GNAZ, CDK5, AACS, DHX57, TARS3, NEK10, PRKCG, GSK3A, AFG2B, NLK, EP400, PTK2, ACSM2A, CLP1, PNPLA8, MAP3K1, EFTUD2, ITM2B, RAB31,
EEF1A1, CTPS2, CUL9, PYGL, ATP2A2, PTPA, ARF6, MYH10, DNM1L, HLTF, TBK1, MYO7B, ARL13A, CHD1L, UBA7, STK24, NIM1K, RFC2, GIMAP4, LIG3, HBS1L, LIMK2, MKNK1, ALPK2, TRNT1,
SRPRA, AK9, CNBD2, SLFN12, LANCL2, MAPK6, PAK4, ABCD1, ACTBL2, HK2, TNK2, PANK1, DNAH2, ABCA13, WRNIP1, NARS1, UCK1, HSPA2, NLRP2, NUAK1, ATP11B, ARL4A, ASS1, DNAH3, CNGB3,
SRPK1, CCT3, KIF17, LIG4, DTYMK, PDGFRA, ERCC6, REM1, BLK, DQX1, RAB27B, RABL6, DNAH6, RHOBTB1, GTPBP2, CHKA, DDX55, GK2, RPS6KA6, ACSL5, BCKDK, PFKM, CKM, CCT7, ABCB8,
TLK2, MIEF1, ARL11, ADCY4, ABCD4, ADCY7, CFTR, P2RX6, UCK2, NMRK1, LONP2, FIGNL2, UBE2QL1, STKLD1, RIMKLB, KIF18B, PIM2, BRAF, EIF2B1, NMUR2, NLRC4, EIF2AK2, GNAO1, GALK2, IFT27,
SMC5, PRKCA, NEK3, MAST3, RAB30, SLC22A4, H1-7, HSPA12B, CDKL4, CARS2, MAP3K12, XRCC6, ABCG8, GBP2, GART, RHOBTB3, BCS1L, ACACB, CLPX, TTK, PPIP5K1, MAP4K5, PIF1, DYRK1A, FBH1,
NOD1, TEX14, DHX15, TGFBR2, RAB35, MARK1, STK32B, HARS1, DNAH11, DHX38, DDX11, STK11, SIK3, CIT, UBE2E1, ASNS, DDX6, ABCF1, DIRAS1, SUCLG1, PDK2, PRKAR2B, CSNK2A2, EIF4A2, ULK2,
HUNK, RHOH, BBS10, CLCN6, HYOU1, RERG, ATP8B1, RAP2C, TRAP1, ACSL4, MKNK2, ACTR2, ZNG1E, PEAK1, KIF2C, HSPA4L, HSPE1, ENTPD1, STK25, UBE2D3, CDKL2, GBP4, UBE2J2, EPB42, GTPBP1,
TUBB3, KCNT2, BMPR1B, PIK3CB, AKT2, RAB5A, STK39, DARS2, CAMK1G, CARNS1, ABCA2, UBE2Q2, CDC42BPA, ACSM4, ACTR1B, CAMK2B, PAPOLG, DSTYK, TSSK1B, ILK, NUDT2, STK33, KDR, DHX37, LATS2,
MAP3K14, DHX36, MARK3, HIPK4, DDX3X, ERBB3, MTOR, ABCC4, SYN1, ARF4, MKKS, UBE2D4, KIF3B, BMP2K, RAB7B, RYK, ERCC2, BAZ1B, MTG1, BBS12, IFT22, MFN1, SRPRB, EPHB1, MYO3A,
SMC1B, KIF14, GPN2, NUBP1, ACSS2, KIF2B, SPAG1, GBP1, ABL1, KHK, GRK3, DHX32, AGAP3, GNAI3, GUF1, DCLK2, AK6, TPK1, SMARCA1, NTRK1, AK5, UBE2K, MOK, MELK, RASL11A,
SLFN12L, DDX50, ARL4C, PRKCH, CDK14, CILK1, SMC6, KIF25, SWAP70, RIGI, HSPA1L, GUCY2D, SCYL2, RAB21, DNAH12, HCN1, RAB28, CDC6, CDK4, KSR1, MCMDC2, RAB15, RASD2, PDXK, ATP8B3,
NOLC1, CAMKV, SEPTIN8, HELLS, STK17B, SARS1, SMC3, GRK1, ATL3, SCG5, PDE10A, NADK, VARS2, NME5, ROR2, CLPB, RAPGEF3, PMS2, PANK2, TESK2, RTCA, MOCS1, PRKACB, ROR1, MOV10,
ABCB6, PLK3, SNRNP200, RUVBL2, IPPK, PAICS, HFM1, ADCY10, ADCY9, DDX28, CHD2, SARS2, RAD54L2, UBE2W, GLUD2, PKN2, EHD3, RFC5, PANK3, YTHDC2, FCSK, NKIRAS2, RFC1, ATP13A5, DYNC1H1,
RAB18, EHD4, STK31, KIF20B, MAPK12, IRGM, DGKE, SLC22A5, EIF2AK4, UBE2I, NME3, GNAL, TRANK1, NLRP11, PSMC1, ATP2B4, GLUD1, CCT2, CDK11A, ATP2A1, ABCC5, PIK3C2G, NME7, CCT6B, RAB34,
PINK1, RAB23, ATP13A3, DGUOK, CAMKK1, PRKAG1, TGM2, ATP13A1, INSR, MCM4, GBP5, FGFR2, RASD1, GEM, ACVR1, MAP3K10, TSSK4, RIT2, NLRP14, KSR2, MAPK13, MCCC1, EPHA2, TSSK6, MSH3,
RAB40B, ABCG4, IDH3G, HSPA14, OAS2, PAN3, ADCY2, ARL5A, LIMK1, ZAP70, NADSYN1, CENPE, DHX35, MAST1, EHD2, DHX58, ALPK3, ACTR3C, TSSK2, JAK2, CDK18, MYLK4, ATP12A, SEPHS1, DDX51,
CERK, EFL1, MST1R, GK, KIF1C, ARHGAP5, ATP6V1A, PI4K2B, CDC42BPG, KALRN, DDX39B, DDX60L, ULK3, ACACA, PRKAA2, SPEG, NEK7, TOR4A, NRBP2, PFKFB3, EIF4A1, RHOU, PRAG1, DMC1, STRADB,
RHOJ, MCM6, DDX23, CDK9, SPAST, ARHGAP35, MTHFD1L, IRAK4, ARL10, BTAF1, GNAQ, MYO1G, CHST15, NLRC5, FARSB, FIGNL1, EPHB2, PRKACA, GNA12, GCK, RAB2A, NRK, GIMAP8, PRKG2, ATP2C1,
ACVR2A, THRAP3, MYLK, YARS1, ATR, TBCK, RAB33B, UBE2Z, SGK2, NOL9, PGK2, ERCC6L, ATP13A2, ERAS, ATL1, RND2, SMARCA4, OPA1, TRIP13, SCN8A, SMC1A, UBE2N, IP6K1, ATP1A4, CSF1R,
NMNAT2, EPHA1, TRPM6, KIF7, TTBK2, TK1, ACTR1A, MAP3K11, HSP90AA1, ADSS1, PEBP1, DNAJC27, ACTR3, ATP5F1A, RHOF, RAP1B, RTKN, RAB33A, NME4, HCN3, PBK, RECQL4, ARL16, RAB39B, RAB1B,
PDE6G, TRIB1, MOCS3, GUK1, KIF5B, EPRS1, RRAGB, RENBP, MAP2K3, SRPK2, HELZ2, DDX53, PDE4A, G3BP1, ROCK1, AAK1, ATP6V1B2, RRM1, NTRK3, NDUFA13, ZNG1C, MTIF2, AKT3, KIF5C, POPDC2,
MYLK3, CDK17, KIFC2, GPN3, YARS2, ABCE1, CTPS1, FLT3, ARL6, PIK3C3, MAP4K1, HSPH1, ENPP1, SMARCA5, TUFM, DYNC2H1, POPDC1, KIF26B, ACSS1, KATNA1, MYO1F, MAPK10, PRKAG3, IRGC, PDE2A,
CDKL1, UBE2E3, IRAK3, PRKD3, KIF22, ABCC9, GARS1, FIGN, RAN, DNAJA1, PDS5B, EIF2B2, ACSF2, GNA14, PSMC2, MINK1, GUCY2C, PIK3C2A, TENT2, AURKB, CNGA4, ARL2, ADCY8, WEE1, AKT1,
KIF3C, RAB3B, BLM, DCLK1, EPHB6, NPR2, RAB9A, RASL12, LMTK2, OBSCN, VWA8, YME1L1, PFKP, TUBA1B, RAB22A, SEPTIN11, KIF21B, RRAGA, ACVR1C, RAB39A, CHEK2, MAT2A, PSMC6, NOA1, GNA13,
NEK4, TARS2, ARL8B, FDXACB1, ADCK1, COASY, NMNAT3, DHX29, MCM3, RASEF, ITPK1, CNGA1, CAMK2A, TAP1, LARS2, AURKA, SBK1, GIMAP1, CSNK1A1, TEC, RABL3, DGKG, LTK, EIF5B, CHD1,
PAK1, ATAD1, GNAI2, ADCY1, RHEBL1, ACTA1, CHKB, ATAD5, MAP2K2, HIPK2, BCR, ABCC12, PRKAG2, MAP3K15, TUBAL3, TLK1, TRMU, ATP1A2, RRAS, TUBB4B, MAPK7, RAB5B, ME1, GMPPB, SLFN11,
PDE4D, PFAS, RHOT2, HHAT, NWD1, RBKS, DDX39A, RAPGEF4, ALK, GIMAP2, MAP3K5, KIF18A, TUBB2A, CSK, STING1, FGR, KIF21A, KRAS, CHD5, GLYCTK, RAC2, ATAD2B, ATM, ARL15, CLK4,
DCK, MYO1A, PRKCB, MAGI1, PTK2B, STK40, LSG1, MLKL, KATNAL1, RAB5C, CAMK2G, CYB5R3, ATP8A2, QARS, TOP2A, PRKCZ, HASPIN, MYO18B, SRR, STK26, TAOK2, MX1, IARS2, TPX2, RPS6KL1,
MASTL, TRPM4, P2RX4, PRKAR1B, BMPR1A, VPS4A, MAPK4, ATP7A, MYO5C, MAPKAPK2, EPHB4, ORC1, KIF11, UBA1, STK38L, DCAF1, ACLY, PKLR, AARS1, RAB43, CLCN7, ARL5B, FLT1, WARS1, CMPK2,
NRAS, P2RY1, PTK6, RP2, MYO3B, SPHK1, GLUL, RAB4A, DRG1, APRT, DDX24, CNGA2, DNM3, UBE2L3, KCNJ11, CDK16, DNAH5, NME1, KIF9, FARS2, FICD, ATP2B3, P2RX2, RHOV, PIP4K2B,
CDK11B, DDX4, MAP2K6, RIT1, DGKH, KIF19, KCNJ8, UBE2S, NOD2, XRCC3, PRKG1, RNASEL, CSNK2A3, STK38, KIF4A, CMPK1, SLC27A2, AGK, MYH6, IRGQ, KIFC1, MOS, DIRAS3, GNL3, CNGB1,
IPMK, RAC3, EIF2S3, MARK2, ZNG1F, MARS1, CAMKK2, FASTK, ABCC10, NEK2, ILF2, ATP2A3, SEPTIN2, AGAP2, AURKC, GSPT1, PALM3, TIE1, TUT1, SMCHD1, CDC34, MCM5, TNK1, DNAJA2, UPF1,
SYN3, NPTN, SEPTIN9, RAB3C, MCM2, PMS1, P2RY4, ATP8B2, STK17A, SMARCAD1, EEFSEC, SPG7, ADCK2, TUBB, CHST12, EHD1, OXSR1, KIF13A, ACSM5, DCAKD, TWF2, MAST4, TRPV4, ABCB10, LCK,
P2RX1, NDUFA10, MVK, DDX41, EIF5, UBE2R2, CHD6, EPHA5, SRC, RAB32, FBP1, MAP4K2, BMX, OAS1, HSPA9, PIK3C2B, WNK2, MYO18A, DYRK2, NLRP9, NLRX1, EEF2, ARL14, REM2, PI4KA,
RAB26, PIK3CG, TRPV1, CCT8, PANK4, FLAD1, MRAS, TUBB4A, DDX59, STK32A, MAP3K19, ARF3, AK3, AK8, CARS1, ACTC1, ARL1, RUVBL1, OPLAH, MYO19, IGF1R, DGKK, ALPK1, KARS1, ATP1A1,
PTK7, CAD, ITK, ATP1A3, DDX54, GTPBP8, ITM2C, MAPK11, PSMC5, ABCC11, RAB12, ADK, ABCC8, STK4, RAB38, GET3, DNAJA3, HLCS, AMHR2, LMTK1, MAPK15, TTBK1, CCT8L2, LONP1, MYH14,
NSF, MYO9B, HSPA13, PSMC4, NAV2, AFG2A, PIM1, MYO5A, IRAK2, MYH3, ARHGEF5, KIF2A, ENTPD3, ABCG1, GSPT2, ACTG2, RIPK3, HSPA8, PKN1, NAGK, TRIM23, UHMK1, MVD, HCN4, ABCB5,
JAK1, CDK10, SEPTIN7, RABL2A, ATL2, ANXA6, ATP9A, ABCB9, GTPBP10, CIITA, MLH3, KIF4B, VARS1, GTPBP3, RARS1, GAK, HSPA5, PKDCC, TOR3A, MYO1C, NUAK2, WARS2, VRK3, RRAGD, PI4K2A,
EPHA3, RAB19, ULK1, ALDH18A1, PCK1, MTPAP, GNL2, MATK, TUBD1, GALK1, AFG1L, PSKH1, AXL, ACTR8, SEPTIN10, KIF15, CAMK1D, TSSK3, PAK3, FKBP4, HSPD1, NME6, INO80, WNK4, GCH1,
RHOT1, TRPM7, MAP4K3, PXK, ABCF3, PGS1, TUBB1, WEE2, CHUK, CPS1, RECQL5, CSNK2A1, SKIC2, UBA2, PEX6, TAOK3, ACOT12, IKBKB, TYK2, DYRK1B, FAM20B, TUBE1, GNAT3, OAS3, GUCY1B1,
KIF1A, GIMAP7, HSPA4, VCP, CKB, RAD51D, MAP2K7, RIOK3, RPS6KB2, NLRC3, RRAD, DHX33, RAB13, ABCC3, RIMKLA, ACTR3B, CHTF18, ACTB, TTF2, CDKL5, DYNC1LI2, DRC11, P2RX7, TUBA3E, DAPK3,
HSPE1-MOB4, TUBA1C, CNGA3, PDE3A, GSK3B, MYO15A, DNAH8, FRK, TRIT1, TTN, RHOBTB2, CDK8, PRKAA1, DCLK3, ACSF3, CPLANE2, RAB2B, DDX20, SCYL1, RHOC, ERAL1, SRCAP, MCM9, RASL10A, DDX46,
TWF1, ACSM3, GAL3ST4, PCCA, NLRP10, URGCP, EPHA7, TTL, ENTPD8, KIF6, ABCC6, GCLC, RAD54L, PASK, DDX19A, PAK5, LATS1, PIP5KL1, ATP5F1D, HCK, GMPS, PCCB, HARS2, TOR1A, RUNX3,
PDE4B, MAP3K20, CACNA1B, WNK3, PIP5K1C, ATP2B1, CHD8, HS3ST5, MSH6, HIPK1, ITPKA, MYO9A, ARL4D, CLK3, KIF23, PRPS1, FANCM, MAP3K2, MYH4, NMNAT1, MAPK1, KIFC3, KIF26A, ORC5, UBE2B,
ERBB4, SUPV3L1, RALA, MYH9, PIK3CA, SLC27A5, STK36, RAB37, ADCY3, MYO1D, MX2, KIF5A, IKBKE, MAP2K4, SHPRH, SYN2, ABCG2, ACSS3, DDX31, ULK4, MTG2, MMAB, RPS6KA1, BTK, GIMD1,
GSS, LMTK3, NEK6, RAB36, IDNK, ACSM1, AGAP1, UBE2E2, PKN3, NIF3L1, ATP8B4, ATAD3C, CDC7, RARS2, FPGT, MTHFD1, RAB4B, HK3, KIF12, DYNC1LI1, TAF1, SLFN13, DDX47, SIK2, ARF1,
MERTK, IP6K2, MYH15, NLRP4, ITPKB, TRIO, PKMYT1, EIF2AK3, KIF20A, MAPK3, NRBP1, MAPK9, KIF1B, SAR1A, FGFR3, MCM8, MMAA, RNGTT, DNAH10, FES, SEPTIN12, ATP11C, PFKL, MCM7, RAB3A,
PRKD1, ATP10B, ABCF2, PPIP5K2, RAB27A, UBA6, STK3, RPS6KA3, POLQ, DDX10, SRXN1, UBE2F, PAPSS1, CDK20, DDX25, MOV10L1, MYH2, ARL9, UBE2M, CDC42BPB, MYO5B, RIOK1, CDK6, RFK, EPHA4,
RAB6B, KTI12, AK2, TAOK1, CGAS, PAK6, PEX1, RAB6A, UBE2C, KIF3A, SMG1, UCKL1, ZRANB3, MARK4, STRADA, GFM2, EIF2AK1, TXK, SRL, ABCA10, TUBB8, PI4KB, DGKI, CCT6A, TUBG2,
NEK8, QRSL1, PDK1, IGHMBP2, ACSL6, GNAS, DDX19B, ATP6V1B1, TIMM44, ATP13A4, ACSM2B, BMS1, DGKA, RAD51, FGFR1, NUBP2, TUBA4A, RTCB, OASL, FYN, DHX9, PRKCE, UBE2G2, RAB40A, NKIRAS1,
CHD9, TP53, MYO10, RAF1, DDR1, RABL2B, HELB, RND3, CHD4, IFIH1, GAL3ST3, ATP2B2, MYH8, PRP4K, PDE11A, DDX1, ABCA9, DRG2, STARD9, DMPK, BUB1B, SPHK2, RPS6KA2, ARFRP1, GIMAP5,
ETNK2, MUSK, CDKL3, RECQL, STK35, NAIP, NLRP6, CKMT2, STK32C, SEPTIN3, SYK, TCP1, MFN2, ASCC3, XRCC5, DNAJA4, PSMC3, SMARCA2, PHKG1, CSNK1G1, NTRK2, PLK2, ACVR1B, MYH11, CLCN3,
CLCN5, DDR2, TUBB6, GK5, PC, RALB, MYH13, PMVK, OLA1, ATAD2, BUB1, ATP10A, LARS1, ACSL1, SRMS, MAST2, SEPTIN5, GRK7, APAF1, SLK, CCT4, KCNJ1, NUGGC, TKFC, EPHA6,
ANKK1, PDGFRB, HKDC1, MAT1A, RHOA, ROS1, PIP4K2C, TAP2, XRCC2, SGK1, RHEB, DHX34, HSP90AB1, SMC4, SMC2, ERCC3, PCK2, PNCK, DNAH7, ATAD3B, RAB40C, KATNAL2, CSNK1G3, MAP3K21, PRPS1L1,
NUDT16, MYO6, WHR1, DGKD, GUCY2F, SUCLG2, RAP2A, PLK4, SCYL3, ABCA4, ERBB2, GNAT2, EEF1A2, RNF112, ADSS2, TEP1, RAP1A, AK7, CHEK1, STYK1, POMK, MYH7, PLK5, DGKZ, RHOD,
ATP8A1, DALRD3, CDK12, MAP3K4, NEK11, LRGUK, BRIP1, RERGL, SLFNL1, JAK3, CDK19, UBE2A, PRKCD, NEK1, SEPTIN4, GATC, SHPK, NLRP1, CLK2, TWNK, RAB17, SBK2, ABCD2, ACVR2B, DDX5,
ARL3, ABCG5, PAPSS2, NUBPL, EARS2, RAB24, UBE2U, NIN, YES1, GFM1, CAMK1, STK10, ARL8A, MYH1, GNAT1, ATRX, SBK3, PIP4K2A, HCN2, RAB25, DDX17, ABCA6, TRIB3, ABCC2, SUCLA2,
GATB, AK1, PKM, ZNG1B, MAPKAPK3, RIPK2, RAB20, LIG1, GRK6

Link: http://amigo.geneontology.org/amigo/term/GO:0032555
